TYRO3 (TYRO3 protein tyrosine kinase)
Homo sapiens, KEA3, GTEx.coexp library

Content: genes co-expressed with the kinase across GTEx samples

Co-expressed genes (300):
B4GALNT1, KIFC2, RIPPLY2, LZTS3, RGS7, PDZD4, KBTBD11, TRIM46, KCNQ2, GDAP1, FBXO44, ADCY1, AGAP2, GPRIN1, CNTN1, TPPP, ARHGDIG, MAP7D2, TMEM240, KIF3C, CNRIP1, FRRS1L, LGI3, RHBDL1, CNNM1,
CELF4, FSD1, KIF1A, CDK5R1, NYAP1, NAP1L2, KCTD2, CEND1, KCNJ9, TCEAL5, TMEM132A, SLC12A5, OTUD7A, ABCG4, REEP2, BSN, AAK1, CPT1C, CRB1, GABRB2, GPR137C, RPH3A, SERP2, YPEL4, TSPAN5,
CPLX2, GDPD1, TMEM132E-DT, ATP9A, FAM234B, SV2A, APBA1, SLC35F3, DNM1, CACNB3, AJAP1, CACNG2, SNAP25-AS1, SYP, RUNDC3A, RAC3, CLEC2L, SMIM13, VAMP2, RTN3, ZDHHC22, PHACTR3, GALNT9, FAM131B, SPTAN1,
LINGO1, TCEAL6, FRS3, SH3GL2, ASPNAT, STXBP1, SPTBN4, NTM, CLIP3, ACSL6, STX1B, PHYHIP, NMNAT2, TUBB4A, CPNE6, VSNL1, DLG4, ADD2, ABCB9, MIR124-2HG, CA11, LINC00641, JAKMIP2, GPM6A, SLC17A7,
IQSEC2, MGAT3, BRSK2, KLC2, ARL6IP1, IGSF8, RNFT2, LANCL2, DPYSL2, GABRA1, GDI1, SYT3, PDZD7, ATP6V0E2, VSTM2B, FBXO41, LHFPL4, ADORA1, SNCB, ABHD8, EIF4E1B, ACTL6B, PGBD5, MAGEE2, GNL1,
SYNGR1, CSMD1, ATP6V1G2, FAIM2, ASPHD1, NDRG3, RUFY2, GALNT13, KCNA2, ATCAY, AMER3, ATP2B3, RAB11FIP4, OPCML, PPM1H, CCDC184, GNG3, HECW1, ELAVL3, SCRN1, STMN1, CDIP1, IGDCC3, B4GALNT4, B3GNT4,
CALM1, LRRTM2, CRTC1, MAP6D1, IQSEC3, LRFN2, MAPK10, NOS1AP, BRINP1, TTBK1, CLSTN1, MYO5A, PHYHIPL, MPP2, APBB1, PRKCZ, IGSF21, BEND6, SYT11, PCDHA1, FAM169A, TNPO2, BEGAIN, ASIC2, GDAP1L1,
PTPRA, SYN2, CDH10, CACNA1B, DNM3, DOC2A, SCN2B, ADGRL1, NDP, MTMR7, CACNG7, ANK2, KIF5C, TRPM3, TMEM132E, SVOP, HPCAL4, MIR9-3HG, SNAP25, SPOCK2, FAM168A, ADGRB3, C14orf132, ATP6V0A1, ARHGAP21,
GABBR2, TMEM59L, PODXL2, DNAJC6, NRXN2, GPR162, PACSIN1, KIAA0319, CNKSR2, NAPB, TMEM151B, TTC9B, SV2B, FOXRED2, ZNF365, RALYL, B3GAT1, EVI5L, ANKRD13B, GOLGA7B, CDH22, PAK5, GRIN1, SAMD14, PTPRD,
ADCY8, OLFM3, PPP2R2C, BRSK1, KCTD8, SYT9, EFR3B, RASGRF1, RTN1, PRKAR1B, NLGN3, C12orf76, CADM2, GRIA4, RIMS1, DCTN1, DEAF1, DPF1, PURG, KIF3A, SNAP91, ASIC1, WASF3, TRIM9, PABPC1L2A,
KIAA0513, KCNIP4, KNDC1, IGLON5, HTR5A, KIAA1549L, JPH4, NDRG4, SULT4A1, AP3B2, DLG2, RTN4R, PRRT1, MAPK8IP2, FAM241B, GRIA2, AGAP3, APBA2, SRGAP3, LRRC4B, FAM171A2, USP46, SCAMP5, KLC1, CEP15,
CHRNB2, CASKIN1, CORO2B, MAP1A, KRT222, JPH3, LINC02043, UNC5A, NR2F1-AS1, RAB3A, APC2, STMN3, TAGLN3, CELF5, SYN1, CCSAP, SEPTIN3, MAPT, ATP2B2, PHF24, DLGAP1, PSD3, CA10, ASTN1, CLASP2
